# macular degeneration

Organism: Homo sapiens
Source: GenCC gene-disease validity submissions

Genes (1):
- CLN5 (CLN5 lysosomal BMP synthase): limited (autosomal recessive, LiferaOmics) PMID:28487519 PMID:33507209

Identifier: MONDO:0003004
